regulation of filopodium assembly
Bos taurus, Gene Ontology annotations

Any process that modulates the frequency, rate or extent of the assembly of a filopodium, a thin, stiff protrusion extended by the leading edge of a motile cell such as a crawling fibroblast or amoeba, or an axonal growth cone.

Identifier: GO:0051489
Synonyms: regulation of filopodia biosynthesis; regulation of filopodia formation; regulation of filopodium formation
Parent terms: is a regulation of plasma membrane bounded cell projection assembly
Regulates: regulates filopodium assembly
Child terms with annotated genes: negative regulation of filopodium assembly (1); positive regulation of filopodium assembly (10)
Aspect: biological process
Evidence codes: IBA biological aspect of ancestor; IDA direct assay; IEA electronic annotation; IMP mutant phenotype; ISS sequence or structural similarity

Genes annotated directly (9):
- MYO10 (myosin X): involved in, IDA PMID:11854753; IDA PMID:15705568; IBA; IEA
- TRPM2 (transient receptor potential cation channel subfamily M member 2): involved in, IEA
- FMR1 (Fragile X messenger ribonucleoprotein 1): involved in, IEA
- PPP1R16B (protein phosphatase 1 regulatory subunit 16B): involved in, IMP PMID:17609201
- ARF6 (ADP ribosylation factor 6): involved in, IEA
- DMTN (dematin actin binding protein): involved in, ISS; IEA
- GPM6A (glycoprotein M6A): involved in, IBA
- CDC42 (cell division cycle 42): involved in, ISS; IBA
- ABITRAM (actin binding transcription modulator): involved in, IEA; ISS; IBA

Further genes annotated to more specific terms (9):
MYO3A, PALM, NRP1, MYO3B, PRKCD, RIPOR2, DOCK11, MIEN1, FNBP1L
